Organism: Homo sapiens
Source: Enrichr library Transcription Factor PPIs
Set type: proteins that physically interact with the named protein or belong to its complex

Genes (126):
- MYBL2 (MYB proto-oncogene like 2)
- NFKB2 (nuclear factor kappa B subunit 2)
- PHB1 (prohibitin 1)
- MGA (MAX dimerization protein MGA)
- STOML1 (stomatin like 1)
- RBL1 (RB transcriptional corepressor like 1)
- LEF1 (lymphoid enhancer binding factor 1)
- TRRAP (transformation/transcription domain associated protein)
- BIRC3 (baculoviral IAP repeat containing 3)
- TOPBP1 (DNA topoisomerase II binding protein 1)
- SERTAD2 (SERTA domain containing 2)
- YWHAQ (tyrosine 3-monooxygenase/tryptophan 5-monooxygenase activation protein theta)
- SP4 (Sp4 transcription factor)
- ANAPC5 (anaphase promoting complex subunit 5)
- MDM4 (MDM4 regulator of p53)
- NEDD8 (NEDD8 ubiquitin like modifier)
- CDK2 (cyclin dependent kinase 2)
- NCOA3 (nuclear receptor coactivator 3)
- CCNA2 (cyclin A2)
- KAT2A (lysine acetyltransferase 2A)
- STAT1 (signal transducer and activator of transcription 1)
- SP1 (Sp1 transcription factor)
- SUMO1 (small ubiquitin like modifier 1)
- NCOR2 (nuclear receptor corepressor 2)
- ATAD2 (ATPase family AAA domain containing 2)
- RING1 (ring finger protein 1)
- MDM2 (MDM2 proto-oncogene)
- ARID4B (AT-rich interaction domain 4B)
- TFDP2 (transcription factor Dp-2)
- UBC (ubiquitin C)
- MNAT1 (MNAT1 component of CDK activating kinase)
- CEBPE (CCAAT enhancer binding protein epsilon)
- CDT1 (chromatin licensing and DNA replication factor 1)
- BRCA1 (BRCA1 DNA repair associated)
- ARID3A (AT-rich interaction domain 3A)
- TRIM28 (tripartite motif containing 28)
- SIRT1 (sirtuin 1)
- HDAC8 (histone deacetylase 8)
- FHL2 (four and a half LIM domains 2)
- NGRN (neugrin, neurite outgrowth associated)
- SP2 (Sp2 transcription factor)
- CREBBP (CREB binding lysine acetyltransferase)
- PRKCA (protein kinase C alpha)
- HDAC2 (histone deacetylase 2)
- MAPK14 (mitogen-activated protein kinase 14)
- MAPK11 (mitogen-activated protein kinase 11)
- MAPK1 (mitogen-activated protein kinase 1)
- PRKDC (protein kinase, DNA-activated, catalytic subunit)
- AR (androgen receptor)
- E2F6 (E2F transcription factor 6)
- NSMCE3 (NSE3 component of SMC5/6 complex)
- RB1 (RB transcriptional corepressor 1)
- CCNA1 (cyclin A1)
- IFI16 (interferon gamma inducible protein 16)
- CDK3 (cyclin dependent kinase 3)
- PRDM2 (PR/SET domain 2)
- CEBPA (CCAAT enhancer binding protein alpha)
- CEBPD (CCAAT enhancer binding protein delta)
- SP3 (Sp3 transcription factor)
- NDN (necdin, MAGE family member)
- HDAC1 (histone deacetylase 1)
- BRD2 (bromodomain containing 2)
- CCNE1 (cyclin E1)
- ATM (ATM serine/threonine kinase)
- CWC27 (CWC27 spliceosome associated cyclophilin)
- SPIB (Spi-B transcription factor)
- TP53 (tumor protein p53)
- ABL1 (ABL proto-oncogene 1, non-receptor tyrosine kinase)
- SKP2 (S-phase kinase associated protein 2)
- SETD7 (SET domain containing 7, histone lysine methyltransferase)
- TTK (TTK protein kinase)
- PRMT2 (protein arginine methyltransferase 2)
- CDK7 (cyclin dependent kinase 7)
- ESR1 (estrogen receptor 1)
- IGF1 (insulin like growth factor 1)
- PLK2 (polo like kinase 2)
- CHEK1 (checkpoint kinase 1)
- CHL1 (cell adhesion molecule L1 like)
- NCOA6 (nuclear receptor coactivator 6)
- TRIM16 (tripartite motif containing 16)
- E2F4 (E2F transcription factor 4)
- RBBP4 (RB binding protein 4, chromatin remodeling factor)
- CHEK2 (checkpoint kinase 2)
- PKIB (cAMP-dependent protein kinase inhibitor beta)
- ARID1B (AT-rich interaction domain 1B)
- DDB1 (damage specific DNA binding protein 1)
- NFKB1 (nuclear factor kappa B subunit 1)
- BTG3 (BTG anti-proliferation factor 3)
- TP53BP1 (tumor protein p53 binding protein 1)
- NPDC1 (neural proliferation, differentiation and control 1)
- CTDP1 (CTD phosphatase 1)
- TBP (TATA-box binding protein)
- TUBA4A (tubulin alpha 4a)
- ASH2L (ASH2 like, histone lysine methyltransferase complex subunit)
- RBL2 (RB transcriptional corepressor like 2)
- HDAC3 (histone deacetylase 3)
- DNMT1 (DNA methyltransferase 1)
- KAT5 (lysine acetyltransferase 5)
- RBX1 (ring-box 1)
- CDKN2A (cyclin dependent kinase inhibitor 2A)
- KDM1A (lysine demethylase 1A)
- XIAP (X-linked inhibitor of apoptosis)
- SENP8 (SUMO peptidase family member, NEDD8 specific)
- CUL1 (cullin 1)
- RPS6KA3 (ribosomal protein S6 kinase A3)
- HCFC1 (host cell factor C1)
- KLF6 (KLF transcription factor 6)
- PURA (purine rich element binding protein A)
- CDKN1A (cyclin dependent kinase inhibitor 1A)
- RNF144A (ring finger protein 144A)
- BIRC2 (baculoviral IAP repeat containing 2)
- ARID4A (AT-rich interaction domain 4A)
- PARP1 (poly(ADP-ribose) polymerase 1)
- TFDP1 (transcription factor Dp-1)
- DDB2 (damage specific DNA binding protein 2)
- MCPH1 (microcephalin 1)
- CSNK1A1 (casein kinase 1 alpha 1)
- PA2G4 (proliferation-associated 2G4)
- CDK1 (cyclin dependent kinase 1)
- FZR1 (fizzy and cell division cycle 20 related 1)
- KAT2B (lysine acetyltransferase 2B)
- TEAD3 (TEA domain transcription factor 3)
- GSK3B (glycogen synthase kinase 3 beta)
- ATR (ATR checkpoint kinase)
- UBXN1 (UBX domain protein 1)
- NRIP1 (nuclear receptor interacting protein 1)

Gene list: E2F1
